GO0051287 nad binding
Mus musculus, miEAA, miRWalk GO mature

microRNAs (11):
mmu-miR-324-3p, mmu-miR-19b-3p, mmu-miR-124-3p, mmu-miR-541-5p, mmu-miR-24-3p, mmu-miR-301b-3p, mmu-miR-149-5p, mmu-miR-340-5p, mmu-miR-181a-5p, mmu-miR-17-5p, mmu-miR-103-3p
